# robo1

Organism: Homo sapiens
Source: Harmonizome dataset GeneRIF Biological Term Annotations
Set type: biological term
Association: gene-biological term associations from literature-supported statements describing functions of genes
Measurement: association by literature curation

roundabout, axon guidance receptor, homolog 1 (Drosophila). Bilateral symmetric nervous systems have special midline structures that establish a partition between the two mirror image halves. Some axons project toward and across the midline in response to long-range chemoattractants emanating from the midline. The product of this gene is a member of the immunoglobulin gene superfamily and encodes an integral membrane protein that functions in axon guidance and neuronal precursor cell migration. This receptor is activated by SLIT-family proteins, resulting in a repulsive effect on glioma cell guidance in the developing brain. A related gene is located at an adjacent region on chromosome 3. Multiple transcript variants encoding different isoforms have been found for this gene. [provided by RefSeq, Mar 2009] (NCBI Entrez Gene Database, 6091)

Genes (15):
- BIRC5 (baculoviral IAP repeat containing 5)
- GJA1 (gap junction protein alpha 1)
- KIAA0319 (KIAA0319)
- LSP1 (lymphocyte specific protein 1)
- MIR146A (microRNA 146a)
- MIR218-1 (microRNA 218-1)
- MIR218-2 (microRNA 218-2)
- ROBO1 (roundabout guidance receptor 1)
- ROBO2 (roundabout guidance receptor 2)
- ROBO4 (roundabout guidance receptor 4)
- RORA (RAR related orphan receptor A)
- SLIT2 (slit guidance ligand 2)
- SLIT3 (slit guidance ligand 3)
- SRC (SRC proto-oncogene, non-receptor tyrosine kinase)
- WAS (WASP actin nucleation promoting factor)
